PIP5K1B (phosphatidylinositol-4-phosphate 5-kinase type 1 beta)
Homo sapiens, KEA3, GTEx.coexp library

Content: genes co-expressed with the kinase across GTEx samples

Co-expressed genes (300):
LINC00501 PDK2 KCNJ3 WNK2 ATAD1 OXCT1 TMEM116 ICA1 TMEM182 GRID2 PLCL2 GHITM NDUFB3 GJA3 PCDHGC4 GFOD1 PRKCZ SYT13 SLF1 NPTX1 SYT2 KRTAP5-AS1 PPP1R1C SNAP25 C3orf18
BSG LRRC10 CA10 POLB GABRA6 CSDC2 LIN9 ATP5PF KIAA0513 MADD EXOG NDUFAB1 TRIM37 MICU2 ENTPD6 MIR9-3HG MTNR1A CISD1 IGSF5 MYBPC3 CCDC177 SYT4 HCN4 IDH3A DAND5
COX5A XPR1 IDI2-AS1 MKKS NDRG4 ZNF91 MPC2 ATP5MC3 NDUFAF4 GPI ATP5F1B ZNF415 VWC2 LINC00881 KLHL3 C17orf75 NAV2-AS2 GDPD1 NDUFV1 ZBTB18 ATP5F1A ATP1A3 ENO2 PPFIA4 WDR31
KLHL31 CLGN CAMK2D RYR2 GPR137C TMX4 PLN ADAM22 TMEM178B TSPAN9 COXFA4 SLX4 RABGAP1L COX7C UQCRC1 LINC02517 SLC41A1 PTDSS1 SLC8A2 MPP3 CASQ2 KLHL7 NBEA FAM241B C1orf105
CLVS2 AAK1 ATP5MG ETV1 ATP5PO NDRG3 PSD3 RD3L NEUROD2 CAMTA1 ME2 CCDC141 COX6C LRRC53 ADAM23 FAM135B RAB3IP FASTKD1 NPY6RP MYLK3 CHN2 ADAM11 HSPB3 DPY19L2P4 DISP2
CRIP3 MAPK9 B3GALT2 TDRKH EIF1B GOT1 LRRC49 PTPN4 CAMKK2 TNNT2 PGAP4 BARHL2 FSTL5 MYOZ2 AIFM1 CDK16 PCDHA5 SCN5A AKAIN1 GAU1 STXBP1 ZNF382 CDH22 DGCR5 POPDC2
GARNL3 CPT1B DCUN1D2 SRRM4 SDHA SLC4A3 APOO LINC01128 TCF24 HRC DIRAS2 PKIB MICAL2 UQCRC2 TMEM151B ANK3 NDUFB6 SGSM1 PKP2 NTMT2 RIT2 RAB15 B3GALNT1 ATP5F1C MDH1
MTUS2 CDH2 FABP3 UQCRHL NALF2 KCNH2 ST8SIA5 ANKRD34C NDUFS1 ATP5IF1 ACO2 ALS2 TENM2 ATP5PB TECRL GRIK2 OTUD6B-AS1 KGD4 CDH18 GRIA4 GABRD CNNM4 NDUFC1 NRXN2 IGLON5
NDUFA8 C6orf136 PPM1H HTR5A CKMT2 SCN2A PPM1K RALGPS1 ABLIM1 KLC2 GPR22 NCEH1 CACNG2 PAK6-AS1 ARHGAP44 FGF9 CYCS NREP NMNAT2 PXDNL CISTR MTMR9 PDE1C KCNK9 SPHKAP
DSCAS CAMK4 UQCRB NDUFB5 SLC25A4 ADPRHL1 DENND5B ZNF385B RAB9B FHOD3 PLCXD3 COX4I1 RIMKLA PCLO SH3GL2 MGAT5 USP28 AMER3 TNNI3K LDHB SLC8A1 DIRAS1 CDS2 CORIN SYNDIG1
FGF12 DYNC1I1 FITM2 PGP HPCAL1 PTPRR SLC6A7 RAP1GAP2 NDUFA1 PAK5 NEBL MRPL35 CBLN1 IER3-AS1 SNRPN CCDC175 LINC02502 COX7B GABRB2 PHTF1 BTBD3 OIP5-AS1 PPIL1 ZIC5 KCNK1
ABCG4 SNAP91 ATP6V1G2 NKX2-5 GRM1 TUBA8 KCNC1 MARK3 TNNI3 COX7A2 KCND2 ITGB1BP2 ZNF233 IMMT PDHA1 NDUFA5 UQCRH XK KIFAP3 ACTC1 MMP24 TBX20 STXBP5L RAD51C NDUFA10
